Gene list: GOBP_POSITIVE_REGULATION_OF_FATTY_ACID_TRANSPORT
Species: Homo sapiens
Database: MSigDB 2026.2.Hs, GO biological process
Description: positive regulation of fatty acid transport
Exact source: GO:2000193

Members (16):
ACSL1, ACSL5, AVPR1B, CYP4A11, CYP4F2, EDN1, FABP3, IL1B, MIF, NTSR1, OXT, P2RX4, PLA2G10, PLA2R1, TNFRSF11A, TNFSF11
